Relations of Homo sapiens TNFSF9 in curated interaction databases, through Pathway Commons

TNFSF9 interacts with ADGRG5 (IntAct/BioGRID) [PMID 28514442]; APOA1 (IntAct) [PMID 33845483]; ASIC4 (BioGRID) [PMID 33961781]; BRICD5 (BioGRID) [PMID 33961781]; BTNL9 (BioGRID) [PMID 33961781]; C16orf54 (BioGRID) [PMID 33961781]; C1orf210 (BioGRID) [PMID 33961781]; CD1B (IntAct/BioGRID) [PMID 26186194, 28514442, 33961781]; CD200R1 (BioGRID) [PMID 33961781]; CD226 (BioGRID) [PMID 33961781]; CD27 (BioGRID) [PMID 33961781]; CD70 (BioGRID) [PMID 33961781]; CDH17 (BioGRID) [PMID 33961781]; CDH5 (IntAct/BioGRID) [PMID 28514442, 33961781]; CEACAM21 (IntAct/BioGRID) [PMID 26186194, 28514442, 33961781]; CEACAM8 (BioGRID) [PMID 33961781]; CLEC4A (BioGRID) [PMID 33961781]; CLU (IntAct/BioGRID) [PMID 28514442, 33961781]; CORT (BioGRID) [PMID 33961781]; CTLA4 (BioGRID) [PMID 33961781]; DDRGK1 (BioGRID) [PMID 32807901]; FAM234B (IntAct/BioGRID) [PMID 28514442, 33961781]; FCER1A (BioGRID) [PMID 33961781]; FCGR1A (BioGRID) [PMID 33961781]; FCGRT (IntAct/BioGRID) [PMID 28514442, 33961781].
TNFSF9 interacts with FCRL2 (BioGRID) [PMID 33961781]; FGF4 (BioGRID) [PMID 33961781]; FUT1 (BioGRID) [PMID 33961781]; GPX7 (BioGRID) [PMID 33961781]; HLA-B (BioGRID) [PMID 33961781]; HLA-C (BioGRID) [PMID 33961781]; HLA-DPA1 (IntAct/BioGRID) [PMID 26186194, 28514442, 33961781]; HOXC8 (IntAct) [PMID 33179750]; ICAM2 (BioGRID) [PMID 26186194, 33961781]; ICOS (BioGRID) [PMID 33961781]; IL13RA2 (IntAct/BioGRID) [PMID 28514442, 33961781]; IL20RB (BioGRID) [PMID 33961781]; IL27RA (IntAct/BioGRID) [PMID 28514442, 33961781]; IRAK2 (BioGRID) [PMID 24084649]; IRX5 (IntAct) [PMID 33179750]; IRX6 (IntAct) [PMID 33179750]; KLRG2 (IntAct/BioGRID) [PMID 28514442, 33961781]; LILRB4 (BioGRID) [PMID 33961781]; LRRN4CL (BioGRID) [PMID 33961781]; MICA (IntAct/BioGRID) [PMID 26186194, 28514442, 33961781]; MMP10 (IntAct/BioGRID) [PMID 28514442, 33961781]; MRAP2 (BioGRID) [PMID 33961781]; MUC1 (IntAct/BioGRID) [PMID 28514442]; NCR1 (BioGRID) [PMID 33961781]; NCR3LG1 (BioGRID) [PMID 33961781].
TNFSF9 interacts with NHLRC3 (BioGRID) [PMID 33961781]; NRSN1 (BioGRID) [PMID 33961781]; OCLN (IntAct/BioGRID) [PMID 28514442]; PCDHA9 (BioGRID) [PMID 33961781]; PCDHGB1 (IntAct/BioGRID) [PMID 28514442, 33961781]; PDCD1LG2 (BioGRID) [PMID 33961781]; PLPP4 (BioGRID) [PMID 33961781]; POMK (BioGRID) [PMID 26186194]; PVR (IntAct/BioGRID) [PMID 28514442, 33961781]; RAET1E (IntAct/BioGRID) [PMID 28514442, 33961781]; RARRES2 (BioGRID) [PMID 33961781]; RUSF1 (IntAct/BioGRID) [PMID 28514442, 33961781]; RYK (BioGRID) [PMID 33961781]; SCN3B (IntAct/BioGRID) [PMID 28514442, 33961781]; SFTPC (BioGRID) [PMID 33961781]; SGCA (BioGRID) [PMID 33961781]; SIGLECL1 (IntAct/BioGRID) [PMID 28514442, 33961781]; SLAMF7 (BioGRID) [PMID 33961781]; SLAMF8 (BioGRID) [PMID 33961781]; SLC39A5 (IntAct/BioGRID) [PMID 28514442, 33961781]; SLC3A2 (BioGRID) [PMID 33961781]; SOX14 (IntAct) [PMID 33179750]; SPACA1 (BioGRID) [PMID 33961781]; TACSTD2 (BioGRID) [PMID 33961781]; TFAP2B (IntAct) [PMID 33179750].
TNFSF9 interacts with TGOLN2 (BioGRID) [PMID 35696571]; TIRAP (BioGRID) [PMID 24084649]; TLR4 (BioGRID) [PMID 24084649]; TMEM30B (IntAct/BioGRID) [PMID 28514442, 33961781]; TMEM59 (BioGRID) [PMID 33961781]; TNF (IntAct/BioGRID) [PMID 26186194, 28514442, 33961781]; TNFRSF10A (BioGRID) [PMID 33961781]; TNFRSF10C (BioGRID) [PMID 33961781]; TNFRSF9 (IntAct/DIP/BioGRID/HPRD) [PMID 8088337, 13130507, 26186194, 28514442, 33961781]; TNFSF18 (BioGRID) [PMID 33961781]; TNFSF8 (IntAct/BioGRID) [PMID 28514442, 33961781]; TRAF1 (HPRD) [PMID 9607925]; TRAF2 (HPRD) [PMID 9607925]; UPK2 (BioGRID) [PMID 33961781]; VAMP5 (BioGRID) [PMID 33961781]; VNN2 (IntAct/BioGRID) [PMID 28514442, 33961781]; VSIG4 (BioGRID) [PMID 33961781]; ZFP90 (IntAct) [PMID 33179750]; ZNF621 (IntAct) [PMID 33179750].